Organism: Homo sapiens
Source: miEAA, GO Annotations indirect mature

microRNAs (52):
hsa-miR-1297, hsa-miR-1304-3p, hsa-miR-149-5p, hsa-miR-1827, hsa-miR-204-5p, hsa-miR-211-5p, hsa-miR-214-5p, hsa-miR-24-3p, hsa-miR-26a-5p, hsa-miR-26b-5p, hsa-miR-3064-5p, hsa-miR-3116, hsa-miR-3126-3p, hsa-miR-3159, hsa-miR-320e, hsa-miR-3652, hsa-miR-3680-3p, hsa-miR-3937, hsa-miR-4282, hsa-miR-4284, hsa-miR-4430, hsa-miR-4446-5p, hsa-miR-4465, hsa-miR-4740-3p, hsa-miR-4755-5p,
hsa-miR-4772-3p, hsa-miR-4794, hsa-miR-5001-3p, hsa-miR-5006-3p, hsa-miR-609, hsa-miR-623, hsa-miR-627-3p, hsa-miR-6504-3p, hsa-miR-6504-5p, hsa-miR-6514-3p, hsa-miR-660-3p, hsa-miR-661, hsa-miR-664a-5p, hsa-miR-6762-5p, hsa-miR-6772-5p, hsa-miR-6776-5p, hsa-miR-6778-3p, hsa-miR-6791-3p, hsa-miR-6811-3p, hsa-miR-6829-3p, hsa-miR-6836-3p, hsa-miR-6842-3p, hsa-miR-6845-5p, hsa-miR-6847-3p, hsa-miR-6872-3p,
hsa-miR-6890-3p, hsa-miR-7151-3p

microRNA set: valine metabolic process (GO:0006573)
